Organism: Saccharomyces cerevisiae S288C
Source: Alliance of Genome Resources disease annotations
Evidence codes: IEA electronic annotation

Associated genes (1):
- RTN2 (Rtn2p): implicated via orthology, IEA based on RTN2 (Hsa)

Further genes annotated to more specific terms (6):
- HCS1 (ATP-dependent 5'-3' DNA helicase HCS1)
- CAT5 (putative monooxygenase CAT5)
- SOR2 (L-iditol 2-dehydrogenase SOR2)
- ERG2 (C-8 sterol isomerase ERG2)
- XYL2 (D-xylulose reductase XYL2)
- SOR1 (L-iditol 2-dehydrogenase SOR1)

Disease: autosomal recessive distal hereditary motor neuronopathy
A spinal muscular atrophy that has material basis in autosomal recessive inheritance.
Identifier: DOID:0111197
Synonyms: autosomal recessive distal spinal muscular atrophy
Parent terms: is a autosomal recessive disease; is a spinal muscular atrophy
Child terms with annotated genes: autosomal recessive distal hereditary motor neuronopathy 8 (3); autosomal recessive distal hereditary motor neuronopathy 9 (1); autosomal recessive distal hereditary motor neuronopathy 1 (1); autosomal recessive distal hereditary motor neuronopathy 2 (1)
